Organism: Homo sapiens
Source: SMPDB, Enrichment Map gene sets

Genes (8):
GNAQ GNB1 GNG2 HRH1 ITPR1 NFKB1 PLCB1 PRKCB

Pathway: Clocinizine H1-Antihistamine Action
Identifier: SMP0062788
